# glutamate dehydrogenase (NAD+) activity (GO:0004352)

Organism: Homo sapiens
Source: miEAA, GO Annotations indirect mature

microRNAs (29):
- hsa-miR-1226-3p
- hsa-miR-1257
- hsa-miR-126-5p
- hsa-miR-1283
- hsa-miR-185-5p
- hsa-miR-187-5p
- hsa-miR-193b-3p
- hsa-miR-3152-3p
- hsa-miR-3161
- hsa-miR-3179
- hsa-miR-3606-3p
- hsa-miR-3646
- hsa-miR-4424
- hsa-miR-4477a
- hsa-miR-4694-5p
- hsa-miR-4738-3p
- hsa-miR-4762-3p
- hsa-miR-4790-3p
- hsa-miR-513a-3p
- hsa-miR-513c-3p
- hsa-miR-580-3p
- hsa-miR-609
- hsa-miR-653-5p
- hsa-miR-6864-5p
- hsa-miR-7151-5p
- hsa-miR-7515
- hsa-miR-885-5p
- hsa-miR-93-3p
- hsa-miR-99a-5p
